Organism: Mus musculus
Source: MSigDB 2026.2.Mm, Mammalian Phenotype Ontology

Members (603):
Phf20l1, Hcfc2, Ibsp, Pth1r, Gnl1, Edem1, Bmp5, Pign, Hoxc10, P2ry14, Hottip, G2e3, Bbln, Lmx1b, Iqce, Pdgfc, Wnt10a, Epdr1, Ypel3, Smpd3, Cxxc5, Arid5b, Vdr, Rpl10a, Fndc3a,
Vps33a, Jdp2, Adamts10, Bgn, Rin3, Ccdc33, Myc, Pcsk5, Enpp1, Thra, Clstn3, Pepd, Hmmr, Pank3, Rcan2, Adamtsl2, Marco, C1rl, Chuk, Matn3, Scarf2, Arhgap1, Colec10, Psph, Aplp2,
Chsy1, Hotair, Foxc1, Pcolce, Zhx3, Mex3c, Alx4, Ift88, Spin4, Cdkn1c, Mstn, Tmem237, Fblim1, Osr1, Mettl23, Dlx6, Gpr87, Prkg2, Fbxl22, Csf1, Col1a2, Tmem53, Pkd1, Runx3, Hoxd11,
Msx2, Ptpn2, Dnajc21, Ube2j2, Son, Sfrp2, Runx2, Pappa, Drg2, Duox2, Scube2, Tram2, Klk5, Nppc, Rpl38, Adamts17, Arsb, Ptp4a1, Prpsap2, Nacc1, Mbd5, Fam20c, Slc22a17, Mas1, Tox2,
Pax1, Gas1, Nubp2, Asap1, Syt17, Gnas, Raly, Gpc6, Gstt1, Sox9, Fbf1, Echs1, Pgap4, Chst11, Esr1, Hoxa13, Chst14, Cyp27b1, Vgf, Slc29a4, Slc4a4, Traf6, Cstb, Wnt7a, Atxn7l3,
Ppib, Sox8, Twist1, Itm2c, Notch2, Pgr, Gsc, Gper1, Tfap2a, Lrrk1, Atp6v0d1, Npr3, Npr2, Sik3, Hcar1, Tnfrsf11b, Inpp5e, Myo10, Inpp4b, Acsl4, Prrx1, Fstl1, Ube2j1, Ube4a, Lingo2,
Btbd9, Igf2, Dennd10, Elovl5, Bbs5, Cemip, Zeb1, Slc24a3, Pkdcc, Pls3, Ift172, Ube2g1, Setd2, Cilk1, Klf10, Evc, Idua, Rcn1, Hhipl1, Ifitm5, Esr2, Irf6, Sh3pxd2b, Rab23, Tmem63b,
Cibar1, Vcp, Irak3, Rabgap1, Nipbl, Spata31f3, Slc26a2, Sc5d, Pdlim4, Lmna, Pgam5, Il31, Lta, Hoxd13, Spred2, Pacs2, Tyk2, Dcaf5, Lepr, Pds5b, Hoxd9, Cbs, Hoxd10, Rnf10, Spon1,
Src, Mdga2, Mir140, Epg5, Plod2, Tg, Pkia, Lrp4, Ddr2, Nxn, Rab33b, Trp63, Igfbp3, Syngr3, Slc30a5, Bmper, Marchf6, Rnf43, Ywhaz, Gja1, Hoxd12, Tbx3, Ano6, Timp1, Ing4,
Kl, Sall4, Rpl5, Ankrd27, Cav1, Frzb, Septin5, Xrcc5, Slc13a5, Dnase1l2, Wnt16, Mamld1, Cyp26b1, Jkamp, Acp5, Ptpn11, Sgsh, App, Kbtbd8, Ltbp1, Limk2, Stat1, Tmem86a, Cox6b1, Prrt2,
Cab39, Cant1, Wnt5a, Atad2b, Col10a1, Med25, Tbx5, Fgf21, Egr2, Morc2a, Hs6st1, Zscan10, Tmem256, Iqgap1, St6gal2, Fam20a, Ubap2l, En1, Nsun2, Chsy3, Gli2, Trp53, Dnmt3a, Plagl1, Jarid2,
Capn10, Lgmn, Tmprss6, Stard10, Tanc2, Tfpi2, Kcnip3, Fgf3, Reck, Tgfbr3, Twsg1, Fgf9, Slc10a7, Ebf2, Cdk20, Slc7a8, Fmnl2, Amt, Serpinb12, Aqp9, Pcdh18, Evc2, Thbs3, Chpf, Col9a1,
Cst5, Fgf18, Fbxo11, Grem1, Drd2, Golph3, Phex, Aff3, Col12a1, Sfn, Tmem263, Hspg2, Tent5a, Cyp51, Prdm4, Ttc28, Mks1, Gulo, Dlx5, Chst12, Ghrhr, Dbndd2, Ofd1, Slc5a1, Ostm1,
Ube3c, Acadm, Mc3r, Wdsub1, Ggt1, Elapor1, Lgi4, Nabp2, Lrp5, Sost, Spata6, Sptbn2, Lnpk, Ifitm1, Trex1, Snx10, Uxs1, Col2a1, Wdr4, Itga10, Ihh, Gpr108, Dhx9, Zfhx4, Lep,
Recql4, Spn, Hoxa11, Clec11a, Lmbr1, Bnip2, Sfrp4, Brd4, Col9a2, Sall1, Smad3, Slc7a2, Ano5, Npat, Slc39a14, Bpnt2, Sox11, Pip4k2b, Rhobtb3, Inpp5d, Ccn2, Neurod2, Ccp110, Arl15, Zbtb16,
Nek1, Bscl2, Gp6, Atg13, Mir188, Cst6, Rala, Ap4e1, Epyc, Tgfb2, Cbfb, Rgn, Ezh2, Atp8b1, Nbr1, Rbfox1, Tnni2, Ghr, Chkb, Lifr, Notum, Mir92-1, Gab2, Sparc, Pbx1,
Akap11, Scx, Tnfsf11, Taf2, Porcn, Chd2, Pdzd8, Cnn1, Dmp1, Thrb, Ror2, Cert1, Agpat2, Ctrc, Dmd, Map4k5, Bbs9, Fanci, Slc30a4, P2rx7, Ift80, Glyr1, Pax8, Setd3, Gusb,
Ubr7, Xylt1, Adnp2, Ascc3, Ccn3, Fgfr3, Nfxl1, Alkbh1, Ctsk, Ppp6c, Nr1d1, Ank, Zfp260, Fmn1, Npffr2, Bmncr, Synm, Rccd1, Ocln, Prickle1, Lbx1, Acan, Nos3, Prdm14, Gdf5,
Aak1, Wdr19, Tbx15, Nras, Adgrv1, Ptp4a2, Plekhm1, Rdh10, Sp3, Colgalt1, Ids, Acvr1, Rasal3, Tmem107, Pde3b, Gzf1, Micu1, Col1a1, Slc13a1, Vkorc1, Scube3, Il6st, Pbx4, Socs2, Comp,
Tnf, Rspo2, Fgfr1, Nlrp3, Nalf1, Ppm1a, Cpap, Dym, Kat6b, Shh, Pole4, Kdm6b, Egr1, Atp7a, Pitx1, Prkd3, Slc38a2, Tbx4, Phospho1, Fshr, Snapc4, Ecrg4, Bmpr1b, F2r, Mmp14,
P3h1, Arih1, Mxra7, Tnni1, Pthlh, Ewsr1, Fam20b, Aktip, Tpo, Mir129-2, Plag1, Pth, Stac3, Ager, Cd44, Pappa2, Gdf6, Glce, Duoxa2, Hapln1, Fgr, Csgalnact1, Tnfrsf11a, Prodh, Fbn2,
Ptpre, Trim30b, Rft1, Smoc1, Sp8, Zfp831, Galc, Itln1, Slc29a1, Pstpip2, Ogfod1, Ergic2, Irs1, Fgf23, Arap1, Pals2, Islr, Flnb, Lbr, Ryk, Dusp3, Amer1, Mettl6, Tshr, Spry4,
Evx2, Adamtsl3, Mpzl2, Pou2af3, Wwp1, Il10, Stim1, Pbxip1, Arid4a, Postn, Cbx6, Ahsg, Fgf10, Irak2, Meis3, Fign, Laptm4a, Hoxc8, 4933430I17Rik, B3gat3, Ltbp3, Bach2, Hyls1, Bicdl1, Sh3bp2,
Icos, Rai2, Mosmo, Galnt3, Ttc21b, Rai1, Mmp13, Dpp9, Mmp9, Ankib1, Cacna1s, Tmem125, Mmp16, Ftl1, Cdk10, Hells, Hgsnat, Jag2, Zic2, Igfals, Lgals3, Clec2d, Zmpste24, Frem2, Gli3,
Ltn1, Kpna6, Fbn1

Gene set: MP_ABNORMAL_LIMB_BONE_MORPHOLOGY
any structural anomaly of the limb or autopod bones
Exact source: MP:0002115
